GO term: choriogonadotropin hormone receptor activity
Species: Gallus gallus
Database: Gene Ontology annotations
Description: Combining with the choriogonadotropin hormone to initiate a change in cell activity.
Identifier: GO:0035472
Synonyms: CG receptor activity; chorio-gonadotrophin receptor activity; chorionic gonadotropin hormone receptor
Parent terms: is a G protein-coupled receptor activity; is a protein-hormone receptor activity
Aspect: molecular function
Evidence codes: IEA electronic annotation

Genes annotated directly (1):
- LHCGR (luteinizing hormone/choriogonadotropin receptor): enables, IEA
